Organism: Arabidopsis thaliana
Source: Gene Ontology annotations
Aspect: molecular function
Evidence codes: IDA direct assay

Genes annotated directly (1):
- BGLU44 (B-S glucosidase 44): enables, IDA PMID:15604686

Further genes annotated to more specific terms (9):
- AT3G10900 (Glycosyl hydrolase superfamily protein)
- AT3G10890 (Glycosyl hydrolase superfamily protein)
- MAN6 (Glycosyl hydrolase superfamily protein)
- MAN1 (Glycosyl hydrolase superfamily protein)
- MAN2 (Glycosyl hydrolase superfamily protein)
- AT1G09010 (glycoside hydrolase family 2 protein)
- MAN5 (Glycosyl hydrolase superfamily protein)
- MAN7 (Glycosyl hydrolase superfamily protein)
- AT3G30540 (Glycosyl hydrolase superfamily protein)

GO term: beta-mannosidase activity
Catalysis of the hydrolysis of terminal, non-reducing beta-D-mannose residues in beta-D-mannosides.
Identifier: GO:0004567
Parent terms: is a mannosidase activity
Child terms with annotated genes: mannan endo-1,4-beta-mannosidase activity (8); mannosylglycoprotein endo-beta-mannosidase activity (1)
